regulation of cellular response to oxidative stress (GO:1900407)
Homo sapiens, miEAA, GO Annotations indirect mature

microRNAs (70):
hsa-miR-148b-5p, hsa-miR-4701-5p, hsa-miR-548s, hsa-miR-6769b-3p, hsa-miR-142-5p, hsa-miR-7110-3p, hsa-miR-5089-5p, hsa-miR-629-3p, hsa-miR-153-5p, hsa-miR-588, hsa-miR-6826-5p, hsa-miR-4713-5p, hsa-miR-27a-3p, hsa-miR-1-3p, hsa-miR-132-5p, hsa-miR-19a-3p, hsa-miR-4755-3p, hsa-miR-6506-5p, hsa-miR-3156-3p, hsa-miR-96-5p, hsa-miR-1260b, hsa-miR-6867-3p, hsa-miR-6800-3p, hsa-miR-3187-3p, hsa-miR-335-5p,
hsa-miR-27b-3p, hsa-miR-188-3p, hsa-miR-6845-3p, hsa-miR-374c-5p, hsa-miR-19b-3p, hsa-miR-5584-3p, hsa-miR-3185, hsa-miR-15b-5p, hsa-miR-4723-3p, hsa-miR-619-5p, hsa-miR-3183, hsa-miR-106b-3p, hsa-miR-181a-5p, hsa-miR-1224-3p, hsa-miR-6757-3p, hsa-miR-875-5p, hsa-miR-144-3p, hsa-miR-6817-3p, hsa-miR-153-3p, hsa-miR-193b-5p, hsa-miR-125b-5p, hsa-miR-603, hsa-miR-377-3p, hsa-miR-140-3p, hsa-miR-655-3p,
hsa-miR-6873-3p, hsa-miR-214-5p, hsa-miR-26b-5p, hsa-miR-532-3p, hsa-miR-23a-3p, hsa-miR-6874-3p, hsa-miR-615-3p, hsa-miR-483-5p, hsa-miR-6735-3p, hsa-miR-4493, hsa-miR-150-5p, hsa-miR-2116-3p, hsa-miR-1303, hsa-miR-4435, hsa-miR-342-3p, hsa-miR-5197-3p, hsa-miR-1260a, hsa-miR-16-5p, hsa-miR-3168, hsa-miR-374a-5p
